Organism: Homo sapiens
Source: Harmonizome dataset DISEASES Text-mining Gene-Disease Association Evidence Scores
Set type: disease
Association: gene-disease associations from automated text-mining of biomedical literature
Measurement: association by text-mining

Genes (8):
INA, OR4F29, NF2, AKR1B1, HBA1, HBA2, INS, FN1

Gene list: retinal microaneurysm
